GO term: intermembrane phospholipid transfer
Species: Drosophila melanogaster
Database: Gene Ontology annotations
Description: The transport of phospholipids between membranes in which a phospholipid molecule is transported through an aqueous phase from the outer leaflet of a donor membrane to the outer leaflet of an acceptor membrane.
Identifier: GO:0120010
Parent terms: is a phospholipid transport; is a intermembrane lipid transfer
Aspect: biological process
Evidence codes: IDA direct assay; IMP mutant phenotype

Genes annotated directly (1):
- slmo (slowmo): involved in, IDA (has start location mitochondrial outer membrane; has end location mitochondrial inner membrane) PMID:39680501

Shown not to apply (2):
- CG30108 (uncharacterized protein): involved in, IMP PMID:39680501
- CG30109 (uncharacterized protein): involved in, IMP PMID:39680501
